Organism: Mus musculus
Source: Gene Ontology annotations
Aspect: biological process
Evidence codes: IEA electronic annotation; IMP mutant phenotype; ISO sequence orthology

Genes annotated directly (2):
- Mstn (myostatin): acts upstream of or within, IMP PMID:18286185 | involved in, IMP PMID:11877467; IMP PMID:21390326; IMP PMID:24076600; IMP PMID:9139826; 2 more
- Tll2 (tolloid-like 2): acts upstream of or within, IMP PMID:18286185

GO term: negative regulation of skeletal muscle tissue growth
Any process that stops, prevents, or reduces the frequency, rate or extent of skeletal muscle growth.
Identifier: GO:0048632
Synonyms: down regulation of skeletal muscle growth; down-regulation of skeletal muscle growth; downregulation of skeletal muscle growth
Parent terms: is a regulation of skeletal muscle tissue growth; is a negative regulation of developmental growth
Regulates: negatively regulates skeletal muscle tissue growth
